GO term: pyridine nucleotide salvage
Species: Arabidopsis thaliana
Database: Gene Ontology annotations
Description: Any process that generates a pyridine nucleotide, a nucleotide characterized by a pyridine derivative as a nitrogen base, from derivatives of them without de novo synthesis.
Identifier: GO:0019365
Synonyms: pyridine nucleotide cycling
Parent terms: is a pyridine nucleotide biosynthetic process; is a nucleotide salvage
Child terms with annotated genes: NAD+ biosynthetic process via the salvage pathway (3)
Aspect: biological process
Evidence codes: IBA biological aspect of ancestor; IEA electronic annotation; IMP mutant phenotype

Genes annotated directly (1):
- NIC1 (nicotinamidase 1): acts upstream of or within, IMP PMID:17335512 | involved in, IEA; IBA

Further genes annotated to more specific terms (3):
NAPRT2, NMNAT, NAPRT1
